# Nelson syndrome

Organism: Homo sapiens
Source: Enrichr library Rare Diseases GeneRIF ARCHS4 Predictions
Set type: genes associated with a disease
Resource: https://www.ncbi.nlm.nih.gov/gene/about-generif

Genes (200):
ACSL1 ADAM8 ADAR AFF4 AKAP13 ANKRD17 APOL6 AQP9 ARAP1 ARHGAP26 ARHGAP27 ARHGAP35 ARHGEF11 ARHGEF12 ARID1A B4GALT5 BACH1 BAZ2A BCL3 BLTP1 BMPR2 BOD1L1 CEACAM3 CFLAR CHST15
CLEC4E CNOT1 CREBBP CSF2RB CXCR1 CXCR2 CYTH1 DDX17 DDX6 DENND4B DENND5A DIDO1 DIP2B DYNC1H1 DYNLL2 ELL EP300 EP400 FAM168A FMNL1 FPR1 GAB2 GLT1D1 GMIP GNB1
GSK3B GTF2IP4 HCK HECTD4 HELZ2 HIVEP1 HIVEP2 HLA-DQA1 HNRNPU HTT HUWE1 IGF2R IL17RA IQSEC1 ITGAX KDM2A KDM3B KDM4B KDM6B KDM7A KIAA0040 KLF13 LILRA6 LILRB2 LILRB3
LIMK2 LITAF LMTK2 LYN MACF1 MAPKAPK2 MARF1 MARK2 MED13 MED13L MGRN1 MSL1 MX2 MXD1 MYCBP2 MYO1F MYO9B N4BP1 NADK NBEAL2 NCF1 NCF1B NCF1C NCF2 NFAM1
NFAT5 NFKB2 NIBAN1 NIN NOD2 NOTCH2 NR2C2 NSD1 NUFIP2 NUMA1 OGFRL1 PACS1 PAFAH1B1 PANK3 PATL1 PBX2 PCNX1 PELI1 PFKFB3 PHF21A PICALM PIK3R5 PILRA POGZ PPP1R9B
PPP3R1 PPP4R3A PREX1 PRKCD PRRC2B PSD4 PURB RABGAP1 RALGAPB RAPGEF1 RAPGEF2 RASSF2 RERE RNF169 RNF19B RNF213 RXRA SBNO2 SECTM1 SFPQ SMAD4 SMAP2 SMG1 SNN SOD2
SP1 SPTAN1 SRCAP SRRM2 SSH2 STAT6 STK40 STRN SYNE2 TAOK1 TAP1 TCF20 TECPR2 TEP1 TET3 TLR2 TLR8 TMEM127 TMEM131 TNFAIP2 TNFRSF10C TNFRSF1B TNIP1 TNKS2 TNRC6A
TRAF1 TRANK1 TRAPPC10 TRIM25 TRIP12 TRRAP UBR4 UBR5 USP24 USP32 USP7 VASP VPS13D WDFY3 WDR26 WDR82 WNK1 WWC3 XPO6 YLPM1 ZDHHC18 ZFYVE26 ZNF592 ZNF710 ZSWIM8
